# cardiac atrium development (GO:0003230)

Organism: Danio rerio
Source: FishEnrichr library GO Biological Process GeneRIF Predicted zscore
Set type: genes predicted for the term from their co-expression with genes already linked to it

Genes (72):
cdh5, kcnh6a, tgfb2, fgf3, pgk1, tbx5a, gata4, popdc1, alcama, rhoua, macf1a, msrb3, ldb3a, notch1b, trim63a, dusp6, myo18ab, nppb, tgfb3, mustn1b, gna12a, smyd1b, unc45b, mef2ca, gata6,
actn2b, heg1, tmem88a, zeb1b, myo1cb, myh10, vdac2, mical2b, tpm4a, il6st, ppp2r3a, actc2, mical2a, gas6, rnf207b, avpr1aa, ghrb, tnnt2a, cav1, srgap2, ednraa, mcamb, kdr, eng, aqp8a.1,
rock2a, kank3, popdc2, gapdh, cdh2, myod1, nkx2-5, gata5, uqcrb, nppa, jam3b, bmp10, hspb11, trpv4, lrrc39, cap2, tbx20, hspb7, dtnba, pth4, rbm24a, igfbp6b
